Organism: Homo sapiens
Source: Rat Genome Database disease ontology annotations
Evidence codes: IAGP association of genotype and phenotype

Genes annotated directly (1):
- MED23 (mediator complex subunit 23): IAGP from ClinVar; IAGP from OMIM; IAGP from ClinVar PMID:25741868; 1 more

Disease: autosomal recessive intellectual developmental disorder 18
An autosomal recessive intellectual developmental disorder that is characterized by impaired intellectual development with or without epilepsy and that has material basis in homozygous or compound heterozygous mutation in the MED23 gene on chromosome 6q23.
Identifier: DOID:0081190
Synonyms: Intellectual developmental disorder, autosomal recessive 18, with or without epilepsy; INTELLECTUAL DISABILITY, AUTOSOMAL RECESSIVE 18; MED23-RELATED CONDITION; Mental Retardation, Autosomal Recessive 18; MRT18
Parent terms: is a autosomal recessive intellectual developmental disorder
